Cell mediated immunity response (CMIR)
Therapeutic Target Database, successful target



Drugs by highest clinical status
Approved: Quattvaxem; H1N1 pandemic influenza A vaccine; H5N1 influenza vaccine; Live attenuated influenza vaccine; HEV-239; Polyoxidonium (modulator); GSK2592984A; Focetria A(H1N1); Fendrix; Arepanrix; Celtura
Phase 3: HB-AS02V; Grippol Plus; Grippol TC; H1N1 influenza vaccine; H5N1 influenza vaccine
Phase 2: LEISH-F1; HBV vaccine; H5N1 influenza vaccine
Phase 1/2: Aflunov
Phase 1: AFO-18; GMZ-2; CAF-01 (modulator)
Discontinued in Phase 3: H1N1 influenza vaccine
Investigative: BioVant
